Gene list: geldanamycin BOSS
Species: Homo sapiens
Database: Enrichr library DSigDB
Set type: genes related to a drug: targets, kinase assay hits, perturbation signatures and literature links
Resource: http://tanlab.ucdenver.edu/DSigDB/DSigDBv1.0/

Genes (39):
MAPK3, UBE2K, ELF3, ATP8A2, CDK4, BCL2L1, BCL2, HSP90B1, TNF, EGFR, TRAP1, REG3A, ABCA1, CASP3, HSPB2, TP53, HPD, DNAJB1, RAF1, TRAF3, HSPA4, NR3C1, CDC37, HSP90AA1, TCOF1,
ATP1B1, ATAD5, GAPDH, RIPK1, EGF, IL6, CYP2C8, ERBB2, DDR2, FGF4, HSP90AB1, AURKB, EPHB2, HSPD1
